Organism: Schizosaccharomyces pombe
Source: PomBase single-locus phenotype annotations

Genes whose perturbation gives this phenotype (3):
- chs2 (chitin synthase-like protein 2): chs2+ (wild_type, Overexpression, microscopy) PMID:16772338
- pxl1 (paxillin-like protein Pxl1): pxl1delta (deletion, microscopy) PMID:18256290; pxl1delta (deletion, microscopy) PMID:30332655; pxl1delta (deletion, microscopy) PMID:18272786
- ppb1 (calcium-dependent serine/threonine protein phosphatase calcineurin catalytic subunit Ppb1): ppb1delta (deletion, microscopy) PMID:30332655

Phenotype: split actomyosin contractile ring
A cytokinesis phenotype observed in the vegetative growth phase of the life cycle in which the actomyosin contractile ring splits upon initiation of contraction during anaphase B, resulting in the formation of a primary ring that undergoes constriction and a secondary ring that does not constrict.
Identifier: FYPO:0000232
Synonyms: split actomyosin contractile ring during vegetative growth; split cytokinetic contractile ring; split mitotic contractile ring
Parent terms: is a abnormal actomyosin contractile ring morphology
